# memory T cell differentiation

Organism: Mus musculus
Source: Gene Ontology annotations
Aspect: biological process
Evidence codes: IMP mutant phenotype

The process in which a newly activated T cell acquires specialized features of a memory T cell.

Genes annotated directly (1):
- Tsc1 (TSC complex subunit 1): acts upstream of or within, IMP PMID:25271321

Identifier: GO:0043379
Synonyms: memory T lymphocyte differentiation; memory T-cell differentiation; memory T-lymphocyte differentiation
Parent terms: is a T cell differentiation involved in immune response; is a immunological memory formation process
